SC5D
Homo sapiens, miEAA, miRTarBase mature

microRNAs (43):
- hsa-let-7b-5p
- hsa-miR-124-3p
- hsa-miR-1301-3p
- hsa-miR-196a-3p
- hsa-miR-200c-5p
- hsa-miR-3125
- hsa-miR-335-5p
- hsa-miR-3606-3p
- hsa-miR-3679-3p
- hsa-miR-3916
- hsa-miR-410-3p
- hsa-miR-4252
- hsa-miR-4317
- hsa-miR-4659a-3p
- hsa-miR-4659b-3p
- hsa-miR-4793-3p
- hsa-miR-486-3p
- hsa-miR-495-3p
- hsa-miR-5047
- hsa-miR-508-5p
- hsa-miR-511-5p
- hsa-miR-513a-3p
- hsa-miR-513c-3p
- hsa-miR-550a-3p
- hsa-miR-5688
- hsa-miR-583
- hsa-miR-6501-3p
- hsa-miR-6512-3p
- hsa-miR-661
- hsa-miR-6720-5p
- hsa-miR-6780b-3p
- hsa-miR-6849-3p
- hsa-miR-6852-5p
- hsa-miR-6854-5p
- hsa-miR-6859-5p
- hsa-miR-6875-3p
- hsa-miR-7-1-3p
- hsa-miR-7-2-3p
- hsa-miR-7156-3p
- hsa-miR-766-3p
- hsa-miR-7703
- hsa-miR-7705
- hsa-miR-93-3p
